# hereditary spastic paraplegia 93

Organism: Drosophila melanogaster
Source: Alliance of Genome Resources disease annotations
Evidence codes: IEA electronic annotation

A hereditary spastic paraplegia that has material basis in homozygous or compound heterozygous mutation in the NFU1 gene on chromosome 2p13.

Associated genes (3):
- CG32500 (uncharacterized protein): implicated via orthology, IEA based on NFU1 (Hsa)
- CG32857 (uncharacterized protein): implicated via orthology, IEA based on NFU1 (Hsa)
- CG33502 (uncharacterized protein): implicated via orthology, IEA based on NFU1 (Hsa)

Identifier: DOID:0070645
Synonyms: autosomal recessive spastic paraplegia 93; SPG93
Parent terms: is a autosomal recessive disease; is a hereditary spastic paraplegia
